# Tp53 (transformation related protein 53) (part 4 of 4)

Organism: Mus musculus
Source: UniBind robust binding sites
Method: ChIP-seq peaks with a well-placed motif match, within 1000 bases of a transcription start site; from most of the collection's experiments

Genes with a site, most supported first, continued:
G630016G05Rik, ENSMUSG00000086328, Fam98b, 4930412B13Rik, Gm13986, Gpr176, Bmf, ENSMUSG00000080747, Bub1b, Ccdc9b, Phgr1, Rad51, Gchfr, Gm14137, Vps18, Dll4, Gm14207, Chac1, Ino80, Chp1, Exd1, Ndufaf1, Ltk, Mapkbp1, Zfp106,
Haus2, Lrrc57, Ubr1, Mapda, Lcmt2, Tubgcp4, Zscan29, Trp53bp1, Hypk, Serinc4, Frmd5, Ctdspl2, Mageb3, Sord, Duoxa2, Duox2, Duoxa1, Duox1, ENSMUSG00000081219, Sema6d, Sppl2a, Snrnp200, 1810024B03Rik, Stard7, ENSMUSG00000103957,
Fahd2a, Kcnip3, Nphp1, Gm23101, Morrbid, Spdye4c, Anapc1, Polr1b, ENSMUSG00000087528, ENSMUSG00000085485, ENSMUSG00000086637, Sirpa, Stk35, Snrpb, Tmc2, Snord110, Idh3b, ENSMUSG00000077004, Mrps26, 4930473A02Rik, Ubox5, Fastkd5, Ddrgk1, Slc4a11, Cenpb,
Ap5s1, Smox, ENSMUSG00000086831, Gm14052, Pcna, ENSMUSG00000087377, Bmp2, Tmx4, Plcb1, Snap25, Jag1, Gm14062, Btbd3, Tasp1, Kif16bos, Dstn, Rrbp1, Snx5, Mgme1, Ovol2, ENSMUSG00000084837, Polr3f, Dzank1, Smim26, Naa20,
Ralgapa2, Kiz, Pax1dt, Foxa2, Thbd, Gzf1, Zfp120, Apmap, Gins1, Nanp, Nsfl1c, AA387200, Tbc1d20, Trib3, Sox12, Defb22, H13, Bcl2l1, Foxs1, Tm9sf4, Plagl2, Pofut1, Asxl1, 2500004C02Rik, ENSMUSG00000082283,
Actl10, E2f1, Map1lc3a, Trp53inp2, ENSMUSG00000085317, Trpc4ap, Eif6, Gm16098, Cep250, Fer1l4, Spag4, Nfs1, Romo1, Sla2, Ndrg3, Dsn1, Rbl1, Mroh8, Manbal, Actr5, Ppp1r16b, ENSMUSG00000104628, Mafb, Top1, Plcg1,
Lpin3, Chd6, Gm45447, Mybl2, Rbpjl, Sdc4, Sys1, Gm14302, Gm20458, Dbndd2, Wfdc11, Dnttip1, Zswim1, Ctsa, Neurl2, Ncoa5, Slc35h1, Gm11460, Cse1l, Stau1, Kcnb1, Slc9a8, Rnf114, Spata2, Gm11476,
A530013C23Rik, Gm14321, ENSMUSG00000092849, Gm14235, ENSMUSG00000087648, Mocs3, Dpm1, ENSMUSG00000093752, Gm14237, Atp9a, Gm11011, Tshz2, Cyp24a1, Pfdn4, Mc3r, Mims2, ENSMUSG00000093160, Bmp7, Rae1, Rbm38, Zbp1, Ankrd60, ENSMUSG00000098467, Gnas, Atp5f1e,
Ppp1r3d, Fam217b, Taf4, 4921531C22Rik, Lama5, Rbbp8nl, Dido1, Arfgap1, Ppdpf, Rtel1, Zgpat, Arfrp1, Samd10, Pkia, Il7, Gm16685, Hey1, Gm37647, Zbtb10, Chmp4c, Snx16, Ralyl, ENSMUSG00000102215, Ythdf3, Armc1,
Mtfr1, Dnajc5b, ENSMUSG00000048106, Hps3, Hltf, Gyg1, Nceh1, Mir3092, Fndc3b, Eif5a2, 1700112D23Rik, Rpl22l1, ENSMUSG00000103827, Mecom, ENSMUSG00000085702, ENSMUSG00000065361, ENSMUSG00000102505, Mynn, Lrrc34, Lrriq4, Sec62, ENSMUSG00000097786, Phc3, Slc7a14, Zmat3,
Zfp639, Mfn1, Actl6a, 1700017M07Rik, Atp11b, Acad9, Trpc3, Spry1, Gm5148, Rpl31-ps15, ENSMUSG00000106441, Ankrd50, Intu, Hspa4l, Jade1, Gm37854, Ndufc1, Naa15, 5031434O11Rik, Gm38200, Setd7, ENSMUSG00000065070, Maml3, Foxo1, Gm20402,
Lhfpl6, Gm42901, Gm43804, Frem2, Gm8177, ENSMUSG00000083538, Rnf13, Pfn2, Tsc22d2, ENSMUSG00000106553, Selenot, Siah2, 4930593A02Rik, Med12l, Gm43570, P2ry13, Gm36985, P2ry1, ENSMUSG00000102564, B430305J03Rik, Mme, Plch1, Rsrc1, Mlf1, Lxn,
Mfsd1, Schip1, Ppm1l, Serpini1, Pdcd10, Ppid, Pdgfc, Ctso, Gm29999, ENSMUSG00000104898, Mnd1, Trim2, Glt28d2, Gm37240, ENSMUSG00000106508, Snord73a, Cd1d1, Etv3, Prcc, Hdgf, Mettl25b, Isg20l2, Nes, Naxe, Iqgap3,
Mef2d, Glmp, Smg5, Bglap, Sema4a, ENSMUSG00000093390, Syt11, Gm43713, Rusc1, Clk2, Entrep3, ENSMUSG00000086718, Mtx1, Dpm3, Slc50a1, Efna3, Efna4, ENSMUSG00000097004, Adam15, Cks1b, Shc1, Pmvk, Ube2q1, 4632404H12Rik, Ltap1,
Ubap2l, Gm53012, Rab13, Rps27, S100a13, S100a1, S100a16, S100a4, S100a6, S100a7a, ENSMUSG00000082826, ENSMUSG00000105476, Sprr1a, Gm4202, Lce1f, Lce1g, S100a11, Rorc, Gm43401, Cgn, Psmb4, Pip5k1a, Vps72, Sema6c, Prune1,
Mindy1, Anxa9, Ensa, Mir7014, Ecm1, Prpf3, Gm26594, Mrps21, C920021L13Rik, Anp32e, Gm43554, Otud7b, Mtmr11, H2ac21, H2ac19, ENSMUSG00000106587, H2ac18, Gm20634, ENSMUSG00000105610, ENSMUSG00000093507, H4c14, Gm42743, Gm20628, H2bc18, Gm21960,
Rbm8a, 6330549D23Rik, Nudt17, Rnf115, Polr3c, Or13l2, Pde4dip, Zfp697, Wars2, Gdap2, Wdr3, Ttf2, Ptgfrn, Igsf3, Gm43242, Sike1, Csde1, ENSMUSG00000054379, Trim33, Gm25009, Syt6, ENSMUSG00000085754, Magi3, Wnt2b, ENSMUSG00000105355,
Cttnbp2nl, ENSMUSG00000104835, ENSMUSG00000000562, Gm53046, Dram2, Cept1, Lrif1, A630076J17Rik, Kcnc4, ENSMUSG00000105872, Gstm7, Cyb561d1, Atxn7l2, Celsr2, Sars1, Cfap276, Elapor1, ENSMUSG00000088185, Gm43435, Taf13, Clcc1, Prpf38b, Vav3, ENSMUSG00000105509, Dph5,
A930005H10Rik, Extl2, Slc30a7, Vcam1, Cdc14a, Rtca, Lrrc39, Slc72a1, Slc35a3, Snx7, Rwdd3, Cnn3, Gm42928, Gm42929, Gm43607, ENSMUSG00000057359, Mir760, ENSMUSG00000105057, Gm4610, Gm42836, ENSMUSG00000106562, Pde5a, Usp53, Sec24d, Mettl14,
Snora24, ENSMUSG00000104960, Ugt8a, Camk2d, Gm43011, Gm43010, Gm16958, Larp7, Zgrf1, Alpk1, Tifa, Gm43652, Pitx2, Mcub, Ostc, Gm43351, Lef1, Lef1os1, Hadh, Aimp1, Tbck, Ints12, Gstcd, Cxxc4, Mir1895,
ENSMUSG00000097911, Tacr3, Cenpe, Cisd2, Bank1, Gm9408, Ppp3ca, ENSMUSG00000105327, ENSMUSG00000105676, Gm19708, Gm5105, Adh7, Metap1, Rap1gds1, Gtf2b, Gm24457, Pkn2, 9530052C20Rik, Gm43646, ENSMUSG00000104903, Rpl9-ps8, Sh3glb1, Odf2l, Znhit6, Bcl10,
2410004B18Rik, Syde2, ENSMUSG00000077892, Rpf1, ENSMUSG00000048652, Ttll7, Gm23131, Gm43573, ENSMUSG00000097293, Fubp1, Dnajb4, Nexn, Usp33, Msh4, Erich3, Lrriq3, Fpgt, Negr1, ENSMUSG00000085084, Depdc1a, Tmem68, Tgs1, Lyn, Plag1, Bpnt2,
Rab2a, Ccne2, Virma, Tmem67, Rbm12b2, Otud6b, Necab1, Tmem64, Decr1, Nbn, Osgin2, Ripk2, Parail, Rmdn1, ENSMUSG00000086017, Pnisr, Coq3, ENSMUSG00000107859, ENSMUSG00000046219, Ufl1, Epha7, Mdn1, ENSMUSG00000081592, Ube2j1, 4933421O10Rik,
Pm20d2, Srsf12, Pnrc1, Rars2, Orc3, Rigi, ENSMUSG00000056412, B4galt1, Nfx1, Nol6, ENSMUSG00000082186, Gm12401, Dcaf12, Ubap1, Kif24, Nudt2, Myorg, ENSMUSG00000087623, Sigmar1, Pigo, Atosb, ENSMUSG00000096974, Unc13b, Rusc2, Tesk1,
Tln1, Creb3, Gba2, Rgp1, Spag8, Or13j1, Spaar, Rnf38, Grhpr, Dcaf10, Shb, ENSMUSG00000085876, Stra6l, Ccdc180, Xpa, ENSMUSG00000087383, Coro2a, Tex10, ENSMUSG00000080850, Acnat2, Pgap4, Nipsnap3a, ENSMUSG00000086267, Slc44a1, Tal2,
Mir32, Gm22300, Epb41l4b, Musk, ENSMUSG00000083979, Susd1, Inip, Snx30, ENSMUSG00000081755, Slc31a2, Prpf4, Cdc26, Gm11212, Orm3, Tnfsf15, ENSMUSG00000080902, Psip1, Ccdc171, 6030471H07Rik, ENSMUSG00000087378, Plin2, Dennd4c, Acer2, ENSMUSG00000073809, Gm13286,
ENSMUSG00000086074, Mir31, Gm49891, Wincr1, Gm12607, Cdkn2a, Gm12608, ENSMUSG00000098669, Caap1, Plaa, Mysm1, ENSMUSG00000086251, Jun, Gm29064, ENSMUSG00000082388, Tm2d1, ENSMUSG00000088548, Usp1, Foxd3, ENSMUSG00000092763, Cachd1, Ak4, Leprot, Sgip1, Oma1,
Plpp3, Gm12731, Pars2, Ttc4, Ndc1, Lrp8, ENSMUSG00000028612, Cpt2, Podn, Scp2, Zfyve9, Txndc12, Rnf11, Spata6, Trabd2b, Foxd2, Foxe3, Tal1, Pdzk1ip1, Faah, Nsun4, ENSMUSG00000028698, Mast2, Tmem69, Prdx1,
Eif2b3, Btbd19, Rps8, Gm26330, Snord55, ENSMUSG00000095676, Tmem53, Armh1, Eri3, Slc6a9, Gm17114, Artn, 9530034E10Rik, St3gal3, Gm23382, Kdm4a, Ptprf, Ebna1bp2, Cfap57, Gm12862, Slc2a1, Svbp, Tmem269, Rimkla, Foxj3,
Frg2f1, Ctps1, Cited4, Zfp69, Smap2, Cap1, Mycl, Pabpc4, Bmp8a, Macf1, Ndufs5, Rragc, Gm12905, Utp11, Yrdc, 1110065P20Rik, Meaf6, Gm12932, Mrps15, Trappc3, Ago3, Psmb2, AU040320, Ncdn, Zmym4,
Smim12, Gjb4, CK137956, Phc2, Azin2, Rnf19b, 1700086P04Rik, Yars1, S100pbp, ENSMUSG00000087575, ENSMUSG00000082468, Hdac1, Kpna6, Tmem39b, Ptp4a2, Adgrb2, Zcchc17, Snrnp40, Laptm5, Ptpru, Tmem200b, Gm50475, Epb41, ENSMUSG00000070717, Trnau1ap,
Rcc1, Fam76a, Wdtc1, Slc9a1, Mir5122, Tent5b, Nudc, Gpatch3, Hmgn2, Dhdds, Extl1, Pafah2, Stmn1, ENSMUSG00000092812, Aunip, Syf2, Runx3, Rcan3, Gm37270, Il22ra1, Pnrc2, Id3, Tcea3, ENSMUSG00000066178, Luzp1,
C1qc, Gm23834, Wnt4, Usp48, Rap1gapos, Rap1gap, Alpl, ENSMUSG00000085823, Kif17, Mir7019, Cda, Camk2n1, Nbl1, Micos10, Iffo2, ENSMUSG00000094359, Gm13021, Atp13a2, Necap2, Epha2, Zbtb17, Plekhm2, Dnajc16, Casp9, Gm25938,
Vps13d, ENSMUSG00000082195, Gm13149, Mfn2, Plod1, Mthfr, Clcn6, Agtrap, Fbxo6, Fbxo44, Fbxo2, Srm, Masp2, Casz1, ENSMUSG00000086606, Pex14, Cenps, Pgd, Kif1b, Lzic, Nmnat1, Pik3cd, Tmem201, Slc25a33, Spsb1,
Vamp3, ENSMUSG00000085593, Dnajc11, Thap3, Tas1r1, ENSMUSG00000081544, Acot7, Icmt, Rpl22, Gm13645, Smim1, Tprg1l, Gm13133, Mmel1, ENSMUSG00000087437, Pex10, Rer1, Morn1, Ski, Gnb1, Mib2, Fndc10, Tmem240, 1500002C15Rik, Mrpl20,
Ccnl2, Ints11, Cptp, Ube2j2, Agrn, Plekhn1, ENSMUSG00000106658, Cdk6, Cyp51, Fzd1, Gm43111, Cdk14, Cldn12, Gtpbp10, Steap2, ENSMUSG00000086528, Abcb1a, Abcb4, Gm42910, Gm6647, Sema3e, ENSMUSG00000085352, Gm26918, Cacna2d1, Hgf,
Sema3c, Gm25761, Gm43680, Gm42660, Pmpcb, Psmc2, Dnajc2, ENSMUSG00000106269, ENSMUSG00000088359, Gm43566, ENSMUSG00000118576, Hycc1, Slc4a2, Cdk5, Fastk, Tmub1, ENSMUSG00000105858, ENSMUSG00000104190, Asb10, Mir671, 1700022A21Rik, Wdr86, Prkag2, Kmt2c, Xrcc2,
Actr3b, Gm43611, Lmbr1, ENSMUSG00000097561, Dnajb6, ENSMUSG00000053121, ENSMUSG00000105999, Il6, Tyms, Selenoi, Cimip2c, Mapre3, ENSMUSG00000106229, Khk, Abhd1, Slc5a6, Atraid, Gm9924, Mpv17, ENSMUSG00000101678, Gtf3c2, Zfp513, Nrbp1, Gm9970, Krtcap3,
Gckr, Slc4a1ap, Supt7l, ENSMUSG00000088514, Gm10463, Pisd, Tmem129, Tacc3, Nicol1, Poln, Haus3, Zfyve28, Cfap99, Fam193a, Gm22847, Sh3bp2, Add1, Mir7036b, Nop14, Grk4, Htt, Hgfac, Gm15650, Sh3tc1, Ablim2,
Afap1, Psapl1, Grpel1, 2210406O10Rik, Tbc1d14, D5Ertd579e, Mrfap1, Man2b2, Jakmip1, Gm1043, Crmp1, Evc, Msx1, Gm20052, Stx18, Zbtb49, Lyar, Zfp518b, ENSMUSG00000107030, Gm7854, Gm43022, Gm7882, Gm43184, Gm43183, Tapt1,
Gm42984, Qdpr, Lcorl, ENSMUSG00000105459, Gm43427, Slit2, Gm42535, Anapc4, 5033403H07Rik, Tbc1d19, ENSMUSG00000106335, Pcdh7, 4932441J04Rik, Rell1, 5830416I19Rik, Pgm2, Tbc1d1, Gm43721, Gm43837, Gm42565, Gm42564, Klhl5, Rfc1, Ube2k, Gm43279,
Tmem33, Gm40314, Slc30a9, Nfxl1, Ociad1, Sgcb, Gm43799, Tmem165, Clock, Gm7467, Exoc1, Cracd, ENSMUSG00000103529, ENSMUSG00000072852, Gm34648, Ythdc1, Ugt2b34, Slc4a4, Gm9958, Ankrd17, Cxcl2, Mthfd2l, Areg, ENSMUSG00000094938, Parm1,
Sdad1, Nup54, Septin11, Gm43173, 2010109A12Rik, Ccni, ENSMUSG00000094471, Anxa3, Bmp2k, Gm9484, Antxr2, Gm42759, ENSMUSG00000089809, Hnrnpd, Sec31a, Lin54, Gpat3, ENSMUSG00000087611, Cds1, Wdfy3, ENSMUSG00000106492, Gm42620, Klhl8, Spp1, Gm42793,
Lrrc8b, Lrrc8d, Rps15a-ps5, Zfp326, Gm26872, Gm26692, ENSMUSG00000105421, Gm43592, Dipk1a, Gm9850, Mtf2, Pigg, Gm43081, ENSMUSG00000072769, Tmem271rt, Pcgf3, Zfp1007, Golga3, ENSMUSG00000086247, Pgam5, Pole, Gm42596, Pus1, ENSMUSG00000099130, Mn1,
Gm26953, ENSMUSG00000098599, ENSMUSG00000099235, Crybb1, Tpst2, Tfip11, Grk3, 2900026A02Rik, Ssh1, Alkbh2, Myo1h, Gltp, 2210016L21Rik, Rnf10, Coq5, ENSMUSG00000107353, ENSMUSG00000094377, ENSMUSG00000096243, ENSMUSG00000081282, Pxn, Rplp0, Gcn1, Rab35, 1110006O24Rik, Gm42471,
Gm14508, C330018A13Rik, Suds3, Wsb2, Tesc, Gm42545, Spring1, Rnft2, Gm43052, Tbx3, Rbm19, Plbd2, Slc8b1, Drc10, Tpcn1, Gm43579, Gm15749, Naa25, Atxn2, ENSMUSG00000104872, Tctn1, Vps29, Rad9b, Arpc3, P2rx4,
Anapc5, Kdm2b, Orai1, ENSMUSG00000106555, 4932422M17Rik, Gm15751, Gm42651, Hcar2, Hcar1, Gm37939, Arl6ip4, Cdk2ap1, Gm37415, ENSMUSG00000099144, Tmed2, Ncor2, Gm42817, Mmp17, Zfp11, Nipsnap2, Psph, Cct6a, Chchd2, Kctd7, Tyw1,
Galnt17, Auts2, Gm42441, Ncf1, Gtf2ird1, Clip2, Gm42884, Mettl27, Wbscr25, Abhd11, Gm43372, Stx1a, Bud23, Dnajc30, Bcl7b, Por, Ssc4d, Cux1, Ift22, Plod3, Znhit1, Vgf, Trim56, Slc12a9, Epo,
Gnb2, ENSMUSG00000090873, Mospd3, ENSMUSG00000105408, ENSMUSG00000029720, Fbxo24, Lrch4, Gm43494, Cyp3a13, Zkscan1, Cops6, Ap4m1, Mcm7, Mblac1, Gpc2, Stag3, Gm43720, Fam20c, Pdgfa, 6330403L08Rik, Adap1, Gpr146, Chlsn, Zfand2a, 4930500L23Rik,
Gm42424, Eif3b, Chst12, ENSMUSG00000105633, ENSMUSG00000105845, Amz1, Foxk1, Ap5z1, ENSMUSG00000097559, Rnf216, Zfp316, BC030343, Ints15, Gm42501, Zdhhc4, ENSMUSG00000089889, Gm43398, Kdelr2, Gm20635, Daglb, Gm42502, Cyth3, Ccz1, ENSMUSG00000093856, Baiap2l1,
Dmrt1i, Arpc1b, Pdap1, Bud31, Rpl21, Gm25091, Gm23202, Mtif3, Pan3, Flt1, Mtus2, Slc7a1, Katnal1, Hmgb1, Uspl1, Mm2pr, Gm43332, Medag, B3glct, ENSMUSG00000097321, ENSMUSG00000106734, Gng11, Col1a2, Gm43921, Sgce,
Peg10, Sdhaf3, Gm26774, Asns, Mios, Ica1, Gpr85, Gm44411, Foxp2, Mdfic, Gm4876, Cav2, Cav1, Capza2, ENSMUSG00000099244, Ing3, Gm5989, Fezf1, Ndufa5, Asb15, Zfp800, Impdh1, Gm26021, Calu, Flnc,
Smo, Ahcyl2, Strip2, Nrf1, Rncr4, Cep41, ENSMUSG00000104030, Lrguk, Slc35b4, Akr1b1, Tmem140, Nup205, Stmp1, 1700065J11Rik, Ptn, Creb3l2, D630045J12Rik, Zc3hav1, ENSMUSG00000057696, Ubn2, Klrg2, Tbxas1, Hipk2, Kdm7a, Gm49041,
Slc37a3, Gm25402, Braf, Mrps33, Tmem178b, Dennd11, Ssbp1, Zyx, Gm44284, Tcaf1, Ezh2, Zfp786, Krabd3, Gm16630, Atp6v0e2, 1700026J14Rik, Lrrc61, Repin1, Gm44965, Tmem176a, Tmem176b, Gpnmb, Igf2bp3, Gsdme, Cycs,
5430402O13Rik, Spmip4, Hnrnpa2b1, Snx10, 5730596B20Rik, Hoxa5, Hoxa7, Hoxa11, ENSMUSG00000086427, ENSMUSG00000098435, ENSMUSG00000098717, ENSMUSG00000098969, ENSMUSG00000081872, Znrf2, Nod1, Gars1, Mindy4, Lsm5, Avl9, Ppm1k, Abcg2, Snca, Hpgds, Gm8479, Ndnf,
Mad2l1, Gng12, ENSMUSG00000053442, E230016M11Rik, Gm44052, Gm42889, Igkv14-130, Igkv8-26, Rpia, Eif2ak3, Gm23346, Krcc1, Mir8112, Rmnd5a, Rnf103, Kdm3a, Snord94, Polr1a, Ptcd3, St3gal5, Atoh8, Rnf181, Tgoln1, Gm15402, Tcf7l1,
Tmsb10, ENSMUSG00000093965, 1700009C05Rik, Gcfc2, Mrpl19, Dok1, Tlx2, Mrpl53, ENSMUSG00000087578, Wbp1, Rtkn, Dctn1, Mob1a, Bola3, Tet3, Stambp, Gm25054, Gm10445, Cyp26b1, Spr, Sfxn5, Fbxo41, Gm7542, Add2, Timcc,
Pcyox1, C87436, ENSMUSG00000101655, Arhgap25, Rab43, Copg1, Hmces, Gm26636, H1f10, Gm5577, ENSMUSG00000106591, ENSMUSG00000108010, Eefsec, ENSMUSG00000107561, Ruvbl1, Abtb1, Gm15612, Podxl2, Tpra1, Gm44207, Vmn1r43, Vmn1r42, Gm44123, Iqsec1, Wnt7a,
ENSMUSG00000108804, ENSMUSG00000097693, 1810044D09Rik, Gm45217, ENSMUSG00000045095, Slc25a26, Lrig1, Arl6ip5, Foxp1, Ppp4r2, Setmar, Sumf1, Itpr1, ENSMUSG00000098674, Arl8b, Edem1, ENSMUSG00000100219, Mtmr14, Jagn1, Il17rc, Emc3, Fancd2, Vhl, Gm43912, Hrh1,
Atg7, Vgll4, Gm17482, Rpl32, Snora7a, Mbd4, Ift122, Plxnd1, Marchf8, Gm44957, Depp1, Zfp637, Zfp239, Gm29509, Rasgef1a, Bms1, Dcp1b, Adipor2, Rad52, ENSMUSG00000097831, Ccdc77, Il17ra, Hdhd5, ENSMUSG00000093409, Bcl2l13,
Gm44260, Mical3, M6pr, Gm16556, Gm5112, Gm26826, C3ar1, Necap1, Clec4b1, Spsb2, Tpi1, Cdca3, Usp5, ENSMUSG00000055818, Ptms, Cops7a, Ing4, Gm44597, Mrpl51, Ltbr, Ano2, Ndufa9, ENSMUSG00000056771, Tead4, Tex52,
Gm44596, Gm43965, Gm44009, ENSMUSG00000107946, 2310001H17Rik, Gm47861, Gm43914, Gabarapl1, ENSMUSG00000097675, Gm15861, Gm44182, Magohb, Gm44958, Styk1, Gm43982, Bcl2l14, Lrp6, Gm44017, Crebl2, Gm44366, Lockd, Apold1, Ddx47, Gprc5a, Gm36582,
Atf7ip, Gm44140, H4c16, Gm43969, Arhgdib, Mgst1, Pyroxd1, Gm7457, ENSMUSG00000072677, Sox5os3, ENSMUSG00000087204, Itpr2, Med21, Ppfibp1, Klhl42, Gm17216, Tmtc1, Gm43913, Resf1, Bicd1, ENSMUSG00000082072, Gm6727, ENSMUSG00000107985, Gm44920, Leng1,
Leng9, Gm15931, Kmt5c, Gm24537, Il11, Rpl28, Zfp628, Zfp579, Zfp524, Fiz1, Gm44973, Zfp784, U2af2, Gm45133, Gm45841, Gm36371, Zfp444, Zfp667, Zfp28, Zfp954, Gm44697, Clcn4, Mir5620, Gm3912, Gm4247,
Zfp128, Rnf225, Trim28, Chmp2a, Ube2m, Mzf1, Lig1, Zswim9, Nop53, ENSMUSG00000093249, Bicra, Dhx34, Zc3h4, Npas1, Gm44589, Ap2s1, Strn4, Fkrp, Prkd2, Dact3, 9330104G04Rik, Calm3, Six5, Qpctl, Snrpd2,
Eml2, Mir330, Vasp, Gm44698, Ercc1, Polr1g, Klc3, Gemin7, Clasrp, Nectin2, Bcl3, Gm16184, Zfp180, Zfp112, Zfp114, Gm15465, Kcnn4, Irgc, Plaur, Rabac1, Zfp574, ENSMUSG00000108523, Gsk3a, Megf8, 4732471J01Rik,
Cxcl17, B9d2, Hnrnpul1, Gm29763, Cyp2s1, Gm46015, Rab4b, ENSMUSG00000084974, Sertad1, Hipk4, Ttc9b, Map3k10, Zfp607b, Dyrk1b, Gm18672, Eid2, Paf1, Med29, Gmfg, Samd4b, Mrps12, Sars2, Sirt2, Nfkbib, Ech1,
Psmd8, Sipa1l3, Zfp790, Capns1, Tbcb, Polr2i, Hcst, Lin37, Haus5, Gm21982, Tmem147, Fxyd5, Fxyd3, Uba2, Garre1, Lsm14a, ENSMUSG00000108732, Kctd15, Chst8, Pepd, ENSMUSG00000093153, Gm35611, Cep89, Faap24, Rgs9bp,
Ankrd27, Zfp507, E130304I02Rik, ENSMUSG00000089273, Gm44806, Gm30684, Ccne1, ENSMUSG00000046372, Gm33989, 4930433I11Rik, AW146154, Gm20449, Zfp788, Vmn2r-ps54, Zfp141, Zfp715, Lim2, Etfb, Etfbl, Cd33, Zfp719, 2310002F09Rik, 1700008O03Rik, Josd2, ENSMUSG00000108322,
Emc10, Garin5a, Vrk3, Zfp473, Atf5, Nup62, Irf3, Bcl2l12, Scaf1, Rras, Rps11, Snord35b, Rpl13a, Gm45713, Flt3l, Pih1d1, Aldh16a1, Trpm4, Snrnp70, Nucb1, Gm45564, Bcat2, ENSMUSG00000109632, Ntn5, Fut2b,
Dbp, ENSMUSG00000003271, Lmtk3, Tmem143, Syngr4, Otog, Myod1, Saal1, Saa4, Gtf2h1, Hps5, Ldha, Spty2d1, Gm32031, Mrgprb5, Zdhhc13, Fancf, Cyfip1, Nipa2, ENSMUSG00000087178, Atp10a, Gm38393, Snrpn, Snurf, ENSMUSG00000093170,
Mir344b, Mir344, Mir344-2, Magel2, Peg12, Gm27252, Gm45054, Mtmr10, Gm45212, Nsmce3, Tjp1, Tm2d3, 1810008I18Rik, Snrpa1, ENSMUSG00000087834, Lrrk1, ENSMUSG00000109329, Ttc23, Igf1r, Nr2f2, ENSMUSG00000109021, Rgma, A730056A06Rik, Gm44645, Chd2,
Gm44738, Slco3a1, Gm44834, Klhl25, Mrps11, Mrpl46, Isg20, Mfge8, Mesp1, Zfp710, Gm44951, Idh2, ENSMUSG00000108757, Vps33b, Hddc3, Man2a2, Crtc3, Zfp592, Gm44899, Cpeb1, Whamm, Bnc1, ENSMUSG00000052779, Adamtsl3, Abhd17c,
ENSMUSG00000097016, Ctxnd1, Zfand6, 2610206C17Rik, Or14a258, Rab38, Tmem135, Gm44995, Fzd4, Prss23, Crebzf, Tmem126a, Gm44907, Tmem126b, ENSMUSG00000109037, ENSMUSG00000108628, Tenm4, Gab2, Usp35, Kctd21, Ints4, Clns1a, Rsf1os2, Aqp11, Pak1,
ENSMUSG00000097749, Gm44980, Thap12, ENSMUSG00000086477, Gm45591, Snord15b, Arrb1, Gm44914, ENSMUSG00000097974, Gm15635, Xrra1, Spcs2, ENSMUSG00000108985, Pold3, Coa4, Relt, Mir3102, Arhgef17, ENSMUSG00000109171, Stard10, Gm45548, ENSMUSG00000110195, Mir139, ENSMUSG00000093388, Lamtor1,
Lrrc51, Numa1, Nup98, Rhog, Or51r1, Or52w1, Trim3, Rrp8, Ilk, Taf10, Mrpl17, Or2ag1b, Eif3f, Tub, Trim66, Rpl27a, Snora3, Tmem9b, 4930431P19Rik, Dennd5a, Gm23100, Ipo7, Wee1, Rnf141, Zbed5-ps,
Usp47, Parva, Tead1, Bmal1, Rras2, Sox6, Smg1, 4930583K01Rik, Coq7, Vps35l, ENSMUSG00000108979, Knop1, Iqck, ENSMUSG00000109578, Uqcrc2, Gm45112, Eef2k, Cog7, Gm44987, Ubfd1, Ears2, Dctn5, Palb2, Gm44663, Rbbp6,
ENSMUSG00000108452, Arhgap17, Il4ra, Katnip, Gtf3c1, Xpo6, Gm24596, Apobr, Sgf29, 2510046G10Rik, Gdpd3, Tlcd3b, Aldoa, Fimp1, Ino80e, Hirip3, Kctd13, ENSMUSG00000108617, Cd2bp2, Tbc1d10b, Zfp553, Zfp747l1, Zfp764l1, Zfp764, Zfp688,
Gm45110, Prr14, Srcap, 1700008J07Rik, Phkg2, Gm28198, Rnf40, Cfap119, Bcl7c, Mir762, Fbxl19, Zfp668, Prss36, Pycard, Gm45205, Trim72, ENSMUSG00000087530, Bag3, Inpp5f, Gm44674, Sec23ip, Gm44672, Wdr11, ENSMUSG00000109225, Hmx2,
Chst15, Gm10584, Oat, Eef1akmt2, Uros, Bccip, Fank1, Mki67, Glrx3, Pwwp2b, Rpl21-ps13, Adgra1, Adam8, Mtg1, Or12j3, Urah, Scgb1c1, C330022C24Rik, Ric8a, Sirt3, Psmd13, Ptdss2, Rassf7, Phrf1, Tmem80,
Deaf1, Taldo1, Gatd1, Rplp2, Pnpla2, Ap2a2, Tollip, Brsk2, Mob2, Dusp8, ENSMUSG00000109958, Krtap5-22, Tnni2, Lsp1, Tspan32os, Cd81, R74862, Cdkn1c, Gm44732, Slc67a1, Nap1l4, Tnfrsf26, E230032D23Rik, Mrgpre, Mir3105,
Shank2, Gm14376, ENSMUSG00000073778, Fgf15, LTO1, Bc1, Mrgprf, Saxo5, Pnpla6, Pcp2, Snapc2, Ccl25, Elavl1, ENSMUSG00000108941, Arglu1, Mir7654, Gm44797, Abhd13, Lig4, Tnfsf13b, ENSMUSG00000109258, Gm44784, Gm32540, Gm45044, 4833411C07Rik,
ENSMUSG00000109291, 3930402G23Rik, Gm45042, 9530052E02Rik, Naxd, Gm45592, ENSMUSG00000109623, ENSMUSG00000081951, Proz, Mir7065, Lamp1, Slc9d1, Dcun1d2, ENSMUSG00000107742, 1700029H14Rik, Cdc16, Upf3a, Champ1, Fbxo25, ENSMUSG00000110286, Csmd1, ENSMUSG00000083218, ENSMUSG00000098476, Gm10060, 6820431F20Rik,
2610005L07Rik, Defa39, ENSMUSG00000095507, Atp7b, Alg11, Thsd1, Mrps31, Gm45453, Polb, Plat, Ank1, Gpat4, ENSMUSG00000103925, Gm30692, Tcim, Ido2, Fgfr1, Plpp5, ENSMUSG00000110127, Lsm1, Bag4, Fnta, Rnf170, Hook3, Gm45692,
Gm31898, Zfp703, Gm45371, Rab11fip1, Adrb3, ENSMUSG00000109674, Rnf122, Pofut3, Nrg1, Gm45587, Wrn, Ubxn8, Gm45817, Dctn6, ENSMUSG00000110015, Dusp4, Ppp1r3b, Gm45469, Eri1, Mfhas1, Gm16793, Gm35021, Cldn23, Prag1, Gm16192,
Mtus1, Asah1, Frg1, ENSMUSG00000077499, ENSMUSG00000105754, Lrp2bp, Slc25a4, Acsl1, Cenpu, Gm45479, Ing2, ENSMUSG00000074357, Dctd, ENSMUSG00000084498, Sap30, Aadat, Hpf1, Gm16178, Sh3rf1, Palld, Cpe, Trim60, Trim61, Marchf1, Naf1,
Gm24677, Sh2d4a, Lpl, Slc18a1, Zfp866, Gm20422, Gmip, Lpar2, Nr2c2ap, Borcs8, ENSMUSG00000079033, Tmem161a, ENSMUSG00000110052, Crlf1, Isyna1, Lrrc25, Jund, Gm3336, Rab3a, Ifi30, ENSMUSG00000110575, Pik3r2, ENSMUSG00000100691, Arrdc2, Ccdc124,
Map1s, Ocel1, Nr2f6, Babam1, Ushbp1, Gtpbp3, Gm7850, Mvb12a, Slc27a1, Pgls, Zfp617, Zfp961, Or2z8, Rab8a, Gm16091, 1700030K09Rik, Tmem38a, Nwd1, Nr3c2, ENSMUSG00000074235, Gm45714, Gm30329, Gm45602, Gm8079, Noazfp,
Tbc1d9, ENSMUSG00000074228, Ndufb7, Gipc1, Adgrl1, Prkaca, Rfx1, C330011M18Rik, Gm26887, Zswim4, D8Ertd738e, Trmt1, Nacc1, G430095P16Rik, Nfix, Rad23a, Calr, ENSMUSG00000087685, Farsa, ENSMUSG00000003812, Junb, Hook2, Get3, Trir, Tnpo2,
Zfp791, Orc6, Vps35, 4921524J17Rik, 1700051O22Rik, Itfg1, Phkb, Lonp2, N4bp1, ENSMUSG00000098434, Gm27168, Heatr3, ENSMUSG00000055968, Mir7071, Nkd1, Sall1, Chd9, Gm6658, Rbl2, Aktip, Rpgrip1l, Fto, ENSMUSG00000046413, Crnde, Lpcat2,
Mt4, Mt2, Gm45774, ENSMUSG00000110524, Gm15889, Herpud1, Gm15890, Cx3cl1, Adgrg5, Adgrg1, Gm45758, Gm31036, Kifc3, Usb1, Zfp319, Csnk2a2, Gins3, Ndrg4, Setd6, Cnot1, 4930513N10Rik, Slc38a7, Gm8748, Cklf, Cmtm2b,
ENSMUSG00000078953, Cmtm3, Nae1, Ca7, Ces2b, ENSMUSG00000110479, ENSMUSG00000099465, ENSMUSG00000064494, B3gnt9, Fhod1, Ctcf, Carmil2, Enkd1, 4933405L10Rik, Gfod2, Thap11, Edc4, Lcat, Dpep2, Nfatc3, Pla2g15, Slc7a6, ENSMUSG00000054069, Has3, Sntb2,
Terf2, Mir7075, Wwp2, Zfhx3, Ist1, Zfp821, Cmtr2, Vac14, Fcsk, Ddx19a, Ddx19b, Aars1, Exosc6, Rfwd3, Mlkl, Mir1957b, Cfdp1, Tmem170, Tmem231, Nudt7, Wwox, Cdyl2, 1700030J22Rik, Gcsh, ENSMUSG00000110459,
Hsbp1, ENSMUSG00000110470, Mlycd, Slc38a8, Atp2c2, Meak7, Cotl1, Crispld2, Zdhhc7, A130014A01Rik, Gm38379, ENSMUSG00000080549, 1700016A09Rik, Gins2, ENSMUSG00000097773, Gm28324, Foxf1, ENSMUSG00000098560, Foxc2, ENSMUSG00000097097, Fbxo31, Zcchc14, Banp, Gm27011, Zfpm1,
Ankrd11, 2810013P06Rik, Spg7, Rpl13, ENSMUSG00000064450, Cpne7, Gm4316, Spata2l, ENSMUSG00000097637, Fanca, Mc1r, Def8, Abcb10, Taf5l, Gm15775, Arv1, Ttc13, Trim67, Egln1, Sipa1l2, Ntpcr, Coa6, Gm31718, Rbm34, Mir21c,
Gm10719, Gria4, Casp1, Casp4, Gm48674, Dcun1d5, Dync2h1, Birc3, Yap1, Gm45494, Arhgap42, Cntn5, ENSMUSG00000109590, Mtmr2, Sesn3, Endod1, Gm47321, Gm47319, Mre11a, Ankrd49, Zfp558, Zfp317, Zfp560, ENSMUSG00000110910, Zfp426,
Zfp266, Zfp846, Fbxl12os, Gm48069, Fbxl12, Ubl5, Olfm2, Rdh8, Ppan, Gm23008, S1pr2, Mrpl4, Icam5, Mir1900, Gm47079, Raver1, ENSMUSG00000086016, ENSMUSG00000111497, Tyk2, Cdc37, Keap1, Mir199a-1, Tmed1, Carm1, Smarca4,
Kank2, Plppr2, Swsap1, Ecsit, ENSMUSG00000111446, Elof1, Acp5, Pigyl, Zfp599, Gm39307, Matcap2, Bbs9, Gm48901, Snx19, ENSMUSG00000111109, Adamts15, Aplp2, Prdm10, 4930517E14Rik, Nfrkb, Barx2, Arhgap32, Gm27201, St3gal4, 4930581F22Rik,
Dcps, Tirap, Srpra, Foxred1, Rpusd4, Sir2l1, Gm25630, Msantd2, Or8b48, Or8g2b, Zfp202, Gramd1b, Gm48736, ENSMUSG00000111511, Sorl1, 4930546K05Rik, Grik4, Arhgef12, Tlcd5, Pou2f3, Oaf, Gm36799, ENSMUSG00000110808, Nectin1, Drc12,
Nlrx1, Dpagt1, Vps11, Hyou1, ENSMUSG00000111088, Slc37a4, Rps25, Trappc4, Gm47204, Gm47205, Gm47232, Ddx6, Arcn1, Ift46, Kmt2a, ENSMUSG00000110773, Atp5mg, Mpzl2, Mir7086, Mir7087, Sidt2, Pafah1b2, Sik3, ENSMUSG00000074373, Zpr1,
Nxpe1-ps, Gm5617, Rbm7, Gm11149, Il18, Pih1d2, Nkapd1, Cryab, Hspb2, Alg9, Ppp2r1b, Gm25558, Sik2, Mir34b, Fdx1, ENSMUSG00000032048, Acat1, Skic8, Psma4, AY074887, Gm47886, Gm5917, Rcn2, Gm37842, Gm47175,
Gm47176, Imp3, Snupn, ENSMUSG00000074284, Neil1, Commd4, Prmt2ip, Scamp2, Cyp1a1, Stoml1, Rec114, Hcn4, Gm49334, ENSMUSG00000095956, ENSMUSG00000052143, ENSMUSG00000111180, Aagab, Iqch, Lctl, Snapc5, Tipin, Dis3l, Ints14, Hacd3, Dpp8,
ENSMUSG00000095892, Parp16, Mtfmt, Gm47270, Spg21, Plekho2, Rbpms2, Oaz2, Ppib, Snx1, Herc1, Ca12, Aph1b, Rab8b, Rora, ENSMUSG00000111621, Mir3109, Myo1e, Myzap, Cgnl1, Gm27152, Tcf12, Gm37581, Tex9, Nedd4,
ENSMUSG00000104273, Pigb, Pigbos1, Unc13c, Gm16551, Gm20649, Arpp19, Myo5a, Gnb5, ENSMUSG00000111348, Gm5746, Gm47790, Gclc, Elovl5, Fbxo9, Ddx43, ENSMUSG00000090724, Mto1, Gm17324, Gm26377, Cdc50a, 4930429F24Rik, Htr1b, Gm39384, Bckdhb,
Gm36278, Gm29164, Ibtk, ENSMUSG00000103715, Me1, A330041J22Rik, Gm28231, Syncrip, Tmed3, Gm17944, Gm2497, Zic1, Plscr1, Plscr4, Chst2, Gm37805, Pls1, Atr, 1700065D16Rik, Xrn1, ENSMUSG00000097777, Gk5, Rnf7, ENSMUSG00000101615, Zbtb38,
Pxylp1, ENSMUSG00000085541, Slc25a36, Clstn2, Nmnat3, Copb2, ENSMUSG00000051074, Mrps22, Armc8, Dbr1, Slc35g2, Pccb, Msl2, Ephb1, Amotl2, Gm36958, Slco2a1, Inhca, Cdv3, Aste1, Nek11, Atp2c1, Pik3r4, Mir135a-1, ENSMUSG00000086296,
Wdr82, Ppm1m, Twf2, Alas1, Gm33564, Dusp7, Rpl29, Dcaf1, Cish, Gm17040, Tmem115, Nprl2, Cyb561d2, Tusc2, Hyal3, Naa80, Ifrd2, Gm16343, Sema3b, Gnai2, Slc38a3, Mon1a, ENSMUSG00000088955, Ip6k1, 4930535L15Rik,
Amt, Usp4, Gm37963, Qars1, Wdr6, Arih2, Prkar2a, Slc26a6, Uqcrc1, Col7a1, Pfkfb4, Gm38004, Ccdc51, Tma7, Plxnb1, Gm7628, Nme6, ENSMUSG00000070282, Cdc25a, Mir6236, Ptpn23, Setd2, Nradd, Als2cl, Tmie,
Lrrfip2, Mlh1, Epm2aip1, 4930545L08Rik, Gm39436, Pdcd6ip, Clasp2, 4930520O04Rik, Crtap, Cmtm7, Gm31410, Azi2, Eomes, Ctdspl, Gm2415, Plcd1, Xylb, Acvr2b, Gm47320, Wdr48, Gm2449, Gorasp1, Ttc21a, ENSMUSG00000111639, Xirp1,
Eif1b, D830035M03Rik, Rpl14, Gm18101, ENSMUSG00000110730, Ctnnb1, ENSMUSG00000084706, Ulk4, ENSMUSG00000110863, Gm47097, Ss18l2, Zbtb47, Hhatl, Pomgnt2, ENSMUSG00000111873, Gm2774, Gm26618, Usp27x, Gm14379, ENSMUSG00000084150, Wdr45, Gm45208, Pim2, ENSMUSG00000068243, Suv39h1,
Wdr13, Tbc1d25, B630019K06Rik, ENSMUSG00000081308, Mid1ip1, Gm14493, 1810030O07Rik, Med14, Gm14634, 5730405O15Rik, Usp9x, Cask, Kdm6a, Gm14636, Chst7, Rp2, Timp1, Cfp, Dock11, Rpl39, Btg1c, Zbtb33, Cul4b, Mcts1, Stag2,
Ocrl, Utp14a, Elf4, Mbnl3, Hs6st2, Gpc4, Plac1, Zfp449, Mmgt1, Fgf13, Ids, Gm6038, LOC118568414, Hmgb3, Vma21, Gm47265, Bcap31, Abcd1, Flna, Rpl10, Gdi1, Tbl1x, Tab3, Pola1, Zfx,
Eif2s3x, Fam90a1b, Apoo, Gm9009, Ophn1, Yipf6, Efnb1, Pja1, Cited1, Gm14858, Phka1, Gm14848, Tsix, ENSMUSG00000098262, Xist, Jpx, ENSMUSG00000099189, Gm14874, Uprt, Gm6285, Magee1, Atp7a, ENSMUSG00000081081, Taf9b, Hmgn5,
Pabpc5, Cenpi, ENSMUSG00000102207, Gprasp1, Armcx5, Bhlhb9, Morf4l2, BC065397, Gm15009, Slc25a53, Rnf128, Cldn2, Tsc22d3, Tmem164, Vcf2, Maged2, Fgd1, Huwe1, Kdm5c, Shroom2, Rragb, Cldn34b2, Rps6ka3, Rai2, Syap1,
Vegfd, Piga, Fancb, Mospd2, Hccs, Gm15246, Mid1, G530011O06Rik
